Organism: Homo sapiens
Source: Enrichr library Rummagene signatures
Set type: gene sets mined from supplementary tables of open-access papers
Resource: https://rummagene.com/

Labelled up (10):
- CTPS2 (CTP synthase 2)
- POLA2 (DNA polymerase alpha 2, accessory subunit)
- POLR2D (RNA polymerase II subunit D)
- POLR2K (RNA polymerase II, I and III subunit K)
- RRM2 (ribonucleotide reductase regulatory subunit M2)
- TK1 (thymidine kinase 1)
- TXNRD1 (thioredoxin reductase 1)
- TYMS (thymidylate synthetase)
- UCK2 (uridine-cytidine kinase 2)
- UMPS (uridine monophosphate synthetase)

Gene list: PMC5752532-oncotarget-08-109436-s004.xlsx-CIN Vs Normal-up-Pyrimidine Metabolism
Study: PMC5752532
